Organism: Homo sapiens
Source: DSigDB
Evidence: ChEMBL activity

Targets (1):
- EHMT2 (euchromatic histone lysine methyltransferase 2): Potency 14125.4 nM

Compound: ergocalciferol
